Set: Becker
Species: Homo sapiens
Database: Enrichr library DepMap WG CRISPR Screens Sanger CellLines 2019
Set type: genes whose CRISPR knockout reduces the fitness of a cancer cell line
Resource: https://depmap.org/

Genes (508):
PARP11, NT5C3A, MRPS5, DGCR6L, FOXP2, RNASE2, HCCS, MS4A7, CAPZA2, TIMM8A, DEFB106B, MTIF2, PRRC1, GABPB1, CEP192, H3C15, DAP, H4C11, SKAP2, ZNF780A, DEFB128, NDUFAB1, GTF3C5, ZNF431, ATP5F1B,
CDAN1, RCN2, UPF3B, FAM91A1, OIP5, SURF6, FAM177A1, DIP2B, TFDP1, CD8B, RNF4, CD1C, INTS12, DNAJC9, GCSAM, COQ4, SAFB, FTSJ3, SOX30, PCMT1, TAF5, MRPL45, RPRD1B, ARHGAP19, NSMCE3,
HSP90AA1, UBE2D2, METAP1, PDE6H, GTF3C3, ATP5PO, SLC25A26, MRPL41, BMP4, PFDN4, MRPL4, MRPL47, UCHL5, MRPS27, CACNG6, XRCC4, GOLT1B, PCDHA8, HCFC1R1, HAPSTR1, MRPL1, ACTR1A, MRPL39, TIMM22, SFSWAP,
UBE2U, BTAF1, ATAD5, C19orf53, GML, NSMCE1, PDCD5, CTAGE9, TCEAL9, MRPS35, VRK1, MOB4, FAM133B, ZCRB1, LPGAT1, POC1B-GALNT4, RB1CC1, PFDN5, MRPS33, LGALS7B, MYL12A, ANGPT1, EIF1AY, EXOSC1, INPP5F,
MCTS1, VAMP4, UBA6, H2AC12, PLA2G4B, ALG5, MIS18BP1, MRPS34, DIS3L, ATP5PF, RRP36, ZNF484, DNAI3, SEC63, UFC1, UTP23, PTCD3, FEN1, CYP39A1, ALDH9A1, DNAAF10, CIMIP1, UGT2B17, GNE, CRYAB,
MRPL23, ISYNA1, C1D, APBB1IP, POLRMT, CAAP1, CAVIN4, NOP2, INTS10, EAPP, TUBG2, SLF1, DRD5, DCTN4, NANP, PRKRA, TCEAL4, TMEM14B, PRADC1, DCAF10, TAF1L, WNT6, MGAT4A, HNRNPA2B1, PARL,
NDC1, SLC31A1, RPP25L, RGPD2, ARID4B, TUFM, LIN7C, APLP2, IQCB1, TRA2A, DENND10, ZNF267, MYH9, POLR1E, TRAPPC13, SASS6, KRT86, ZNHIT6, HNRNPF, AHI1, ISCA2, PPFIBP2, SANBR, AASDHPPT, ACTB,
GAPDH, CTDNEP1, COX19, PGAP6, RAB7A, KRTAP10-12, CLECL1, ARHGAP6, ARHGAP35, DDX3X, MIMS1, CSTA, PRKG1, FAM120A2P, NDUFAF1, RDM1, GTF2H4, MET, BRD8, ABCB5, UROD, DYNLL2, WAC, CMTR1, C12orf42,
ZNHIT3, STAM, SYT15, CFAP221, CYCS, PIAS1, IFNA5, HEATR9, PSMC5, SARNP, DCUN1D1, RLIM, EDF1, ANKRD50, ADAR, LIPT1, SUPT4H1, NHLRC2, IPO7, CENPT, NOA1, GFM1, VBP1, ERCC6L, AURKAIP1,
IMMT, ARID2, CPD, MRPS18A, MED29, AVEN, RGS13, SUPT3H, UBFD1, LOC152586, HSCB, TM9SF3, ARPC3, BARD1, NCOR1, FNBP4, ELF4, IFT38, DIS3, SUB1, LLPH, PHGR1, TVP23C, ATP2B1, MAP2K4,
MTRF1, MRPS11, NHLRC3, DDX42, ANP32B, POLR1D, TSFM, PAPOLA, GSDMC, ZC3H13, MORN2, GFER, CEP55, WDR73, SCARF1, FAIM, TGFBR1, LYRM7, MIX23, BBS12, GCNT4, SLC4A7, MRPL44, ATP5F1C, GSK3B,
CCNL1, CDK2, ARHGAP11A, ORC5, TMEM230, IFT81, LAGE3, KANSL1, ARAP2, ACTR3, SKA3, FMC1-LUC7L2, DNM1L, NPL, ESCO2, PPIL1, EDDM3B, MAP1LC3B, GAB1, URM1, NSMCE2, MRPL11, ANXA8L1, RAB41, ICE2,
UBE2S, KDM2A, PRAMEF11, CWF19L2, ANGPTL5, DSEL, PSTK, SVIP, PRKAR2A, H4C14, C8orf88, BTBD3, PTER, HESX1, SLC25A25, NUMA1, ALG6, SGO2, ANAPC16, COPS7A, ZNF92, MRPL46, KIF3A, KRTAP5-8, NOP9,
FECH, AHCY, FANCI, GLT1D1, ACSL4, ATP5ME, LAMB4, ZNF69, IQUB, QRSL1, RSPH9, UGT1A5, COPRS, CCDC102B, NSMCE4A, NAE1, LSM12, GLRX5, SPCS1, ACO2, METTL17, CRLS1, KRTAP9-1, ITGAV, TCEAL7,
PDCL2, MRPL9, APOC2, MRE11, MRPL48, CIMAP3, C14orf39, GNG11, KLF16, OSBP, UBIAD1, PPP2CA, DSCC1, CNOT9, RNF24, LUC7L2, SYCP1, XPO5, PRKAG1, COX5B, PFDN1, G3BP1, PPP3CB, MTERF4, PARN,
TEFM, LACC1, CEP70, GLRX2, TMEM242, ITIH2, USP7, CERS5, RPL29, INTS13, PLEKHF2, CELSR2, ELAVL1, DROSHA, TRMT6, SNX6, AGR3, MRPL10, ZNF714, WDR55, PRRC2A, RTCB, EIF3H, FMR1, ZNF124,
DPF2, MCMDC2, NXF1, MARS2, MRPL17, PITRM1, ACIN1, CCDC12, TFAM, POLB, TIMM23, UBE2N, GAR1, KIF14, CLDND2, DPAGT1, MRPS18C, MRPL38, SPANXC, MRPS25, ARMC5, TIPARP, BRAT1, BPTF, NXT1,
H3C1, MMS19, ZNF564, GTF3C4, ATP5MJ, TACC3, SARS2, ZMYM1, ISCA1, NOTCH2NLA, POC1B, ARL4A, ZNF222, SHQ1, MCPH1, STYX, ORC3, BUD13, PPP1R15B, NAA25, MTPAP, GOLGA6C, PRKRIP1, SLITRK2, PPP1CA,
RBAK, LRPPRC, MRPL20, DMTN, PPP1R13B, SYVN1, UGT3A2, GFPT1, VHL, SCAF1, GPX4, CCNYL1, PRCC, DLD, RPL22L1, B3GNT6, PIK3CB, LIN28B, NUP58, UQCRC2, TMSB4Y, MRPL53, MRPS31, MRPL24, JUNB,
PTK2, EEF1G, SUGT1, LMNA, SNRNP48, SLC35B4, PSMG1, HNRNPM, ANTXR1, COG3, PELO, THG1L, GABARAP, LCE3D, CACNG2, LEO1, NMI, TFCP2L1, AGAP6, FERMT3, ATP5PB, PNPLA8, RFC1, OXA1L, CDCA5,
MLST8, PGAM1, REV3L, FOCAD, TBK1, WDR46, ABCA6, MIS18A
